# decreased double-strand break repair via homologous recombination

Organism: Schizosaccharomyces pombe
Source: PomBase single-locus phenotype annotations

A cellular process phenotype observed in the vegetative growth phase of the life cycle in which double-strand break repair via homologous recombination occurs to a lower extent than normal.

Genes whose perturbation gives this phenotype (19):
- ctp1 (CtIP family endonuclease): ctp1-25 (partial_amino_acid_deletion, Not assayed or wild type, cell growth assay) PMID:27325741; ctp1delta (deletion, cell growth assay) PMID:25533340; ctp1delta (deletion, reporter gene assay) PMID:17936710; 1 more
- dsk1 (SR protein-specific kinase Dsk1): dsk1delta (deletion, microscopy) PMID:39789818
- fbh1 (DNA helicase I, ubiquitin ligase F-box adaptor Fbh1): fbh1delta (deletion, Other) PMID:25165823
- hhp1 (serine/threonine protein kinase (CK1 family) Hhp1): hhp1-K40R (amino_acid_mutation, Not assayed or wild type, reporter gene assay) PMID:39387272
- hhp2 (serine/threonine protein kinase (CK1 family) Hhp2): hhp2-K41R (amino_acid_mutation, Not assayed or wild type, reporter gene assay) PMID:39387272
- htb1 (histone H2B Htb1): htb1-G52D (amino_acid_mutation, Not assayed or wild type, reporter gene assay) PMID:38718864; htb1-P102L (amino_acid_mutation, Not assayed or wild type, reporter gene assay) PMID:38718864
- lig4 (DNA repair ligase Lig4): lig4delta (deletion, cell growth assay) PMID:25533340; lig4delta (deletion, reporter gene assay) PMID:12628934
- mre11 (Mre11 nuclease): mre11delta (deletion, reporter gene assay) PMID:12628934; mre11delta (deletion, reporter gene assay) PMID:17936710
- rad16 (DNA repair endonuclease XPF): rad16delta (deletion, reporter gene assay) PMID:12628934
- rad3 (ATR checkpoint kinase Rad3): rad3delta (deletion, reporter gene assay) PMID:12628934
- rad51 (RecA family recombinase RAD51): rad51delta (deletion, reporter gene assay) PMID:12628934
- rad52 (DNA recombination mediator Rad52 (previously Rad22)): rad52delta (deletion, reporter gene assay) PMID:12628934
- rad55 (DNA recombination mediator, RecA family ATPase Rad55/Rhp55): rad55delta (deletion, reporter gene assay) PMID:12628934
- rqh1 (RecQ type DNA helicase Rqh1): rqh1delta (deletion, Other) PMID:25165823
- shf1 (histone H2B-K119 ubiquitin ligase complex (HULC) subunit Shf1): shf1delta (deletion, reporter gene assay) PMID:38718864
- srs2 (UvrD subfamily ATP-dependent DNA helicase): srs2delta (deletion, Other) PMID:25165823
- ubp8 (SAGA complex ubiquitin Ubp8): ubp8delta (deletion, reporter gene assay) PMID:38718864
- wdr70 (WD repeat-containing protein): wdr70delta (deletion, reporter gene assay) PMID:27098497
- xlf1 (XRCC4-like factor xlf1): xlf1delta (deletion, cell growth assay) PMID:25533340; xlf1-AA (amino_acid_mutation, Not assayed or wild type, cell growth assay) PMID:25533340

Identifier: FYPO:0003912
Synonyms: decreased double-strand break repair via homologous recombination during vegetative growth; reduced double-strand break repair via homologous recombination
Parent terms: is a abnormal double-strand break repair during vegetative growth
